GO term: actin filament
Species: Saccharomyces cerevisiae S288C
Database: Gene Ontology annotations
Description: A filamentous structure formed of a two-stranded helical polymer of the protein actin and associated proteins. Actin filaments are a major component of the contractile apparatus of skeletal muscle and the microfilaments of the cytoskeleton of eukaryotic cells. The filaments, comprising polymerized globular actin molecules, appear as flexible structures with a diameter of 5-9 nm. They are organized into a variety of linear bundles, two-dimensional networks, and three dimensional gels. In the cytoskeleton they are most highly concentrated in the cortex of the cell just beneath the plasma membrane.
Identifier: GO:0005884
Synonyms: microfilament
Parent terms: is a polymeric cytoskeletal fiber; part of actin cytoskeleton
Child terms with annotated genes: filamentous actin (2)
Aspect: cellular component
Evidence codes: IBA biological aspect of ancestor; IDA direct assay

Genes annotated directly (10):
- AIP1 (Aip1p): located in, IDA PMID:23333351
- BNI1 (formin BNI1): located in, IDA PMID:12052901
- ABP140 (tRNA(Thr) (cytosine(32)-N(3))-methyltransferase): located in, IDA PMID:9467951
- ACT1 (actin): located in, IDA PMID:6217414
- ABP1 (Abp1p): colocalizes with, IBA
- SAC6 (fimbrin): is active in, IBA
- TPM1 (tropomyosin TPM1): is active in, IDA PMID:7844152; IBA
- TWF1 (twinfilin TWF1): is active in, IBA | located in, IDA PMID:26458246
- TPM2 (tropomyosin TPM2): is active in, IDA PMID:7844152; IBA | located in, IDA PMID:7844152
- CRN1 (coronin): is active in, IBA

Further genes annotated to more specific terms (2):
- MYO4 (myosin 4)
- MYO2 (myosin 2)
